Gene list: Final 3HJFvs3H
Species: Homo sapiens
Database: Enrichr library Enrichr Users Contributed Lists 2020
Set type: gene lists contributed by users
Resource: https://maayanlab.cloud/Enrichr

Genes (294):
NEURL2 CD74 PREX1 ABCG2 CCL5 ABI3BP AADAC IL33 KCNK2 IGFBP3 SYNPO2 ACOT8 QPRT SSX4 CYP4V2 SSX2B OAS1 NFATC4 TOMM34 SULF1 PTGES IGHV1-45 LIPG SESN3 AMIGO2
GBP2 SLC10A4 CFH GREM1 STK4 CAPN5 QPCT VCAM1 SLFN13 CACNA1C IGHV1-8 BCO2 CHI3L1 CLDN10 ICAM1 NFATC2 IGHV1-69D IGFBP5 TIMP4 THBS1 PRKX DHRS9 CXCL6 SCN9A KCTD8
PTX3 PRKY IFIT1 GRIK2 CHRM2 PPL AKR1C1 CADPS2 SSX2 PTN NPAS2 TGM2 TNFRSF8 CXCL10 AEBP1 SACK1B FHDC1 SSX1 COL5A2 OLFML2B CHRDL1 SSX5 EREG COL8A1 ANGPT2
OCLN ABCB1 VCAN RNF180 SSX9P ZSWIM1 SERPINB2 CDA NEFH TMEM130 PKP2 MOCOS CPEB1 SCN3A IGFBP2 SERPING1 NTS ABHD3 F3 SVEP1 IGHV1-38-4 TAGLN CD200 NPTX1 MX2
DNAJC6 RUMY1 FRZB AR ZNF488 SLC46A3 GEM DSG2 BMP2 IGHV1-2 PDE1C SELENBP1 GALNT5 SERPINF1 ADAMTSL1 ZG16B HAPLN1 ALPK2 WNT5A SSX4B LRRC32 MT2A MEOX2 SLC6A15 COL14A1
PRRG4 CHD7 AQP11 LRRC17 LIMCH1 TEX15 SNX21 GNAL FLRT2 AKR1C3 SCUBE3 CFI AFF3 SLC35F2 TNFRSF11B ARSJ IFIT1B ZSWIM3 SNAP25 PEG10 MGAM SECTM1 RUMY2 SLC35H1 EFEMP1
ELOVL2 GDF6 MMP3 RASSF2 SSX7 PLXDC2 IGHV1OR21-1 TOX2 IGHV1-18 TLR4 IL6 ANXA10 GDF15 MIR214 EFR3B NPR3 LPCAT2 IGHV1-69 RPS6KA6 ETS2 LTBP2 TLR3 KCNG3 ZMAT4 SLC7A14
LTBP1 OAS2 SLFN11 IGHV1-3 IGHV1-58 IGHV1OR15-9 PALMD MXRA8 TMEM98 FZD7 KCNA4 ABCC3 THBD SERTAD4 IGHV1-69-2 GALNT3 NXF3 TMEM200A GBP1 EGR1 GALNT12 DAAM2 SLC14A1 ASS1 C3
LIF BNC1 RUMY3 GBP3 SSX3 EPHA3 IGHV1OR15-1 IGFBP4 CDR1 MX1 PRICKLE1 DCN OSR1 CXCL5 IFITM1 IFI44L MYBL2 BACE2 IFITM3 LMOD1 CITED2 ANKRD1 PLXND1 ITGA6 ADAMTS15
FAP AKR1C2 P2RY2 UBE2C CNKSR2 ZC4H2 PDE5A PRUNE2 CYP24A1 IRF4 ZNF280B FGF16 LPAR1 F2RL2 XAF1 ALPL WFDC10A IL31RA AKR1C4 SNCA PAMR1 MFAP4 PLK2 ABCA6 SLC16A9
BGN GGT5 TXNIP SOX4 CTF1 RUMY4 EPHA5 GALNT7 NCKAP5 LRRC2 GPRC5B SSX8P CYGB KCNH1 EDN1 BST1 CCL26 PDGFRB CDH3 CCNA1 SSX6P SGIP1 WFDC10B PABPC1L IGHV1-24
NEGR1 PLTP FABP3 LUM OLFML3 MT1X ALKBH8 FOS IGHV1-46 HHIP PRKAR2B EPGN GAS6 CD248 KRT7 KCNC4 KCTD20 SYTL5 CCL2
